Organism: Rattus norvegicus
Source: PathWhiz, Enrichment Map gene sets
Note: members projected from human orthologs

Genes (10):
- Taldo1 (transaldolase 1)
- Rbks (ribokinase)
- Prps1 (phosphoribosyl pyrophosphate synthetase 1)
- Gpi (glucose-6-phosphate isomerase)
- Tkt (transketolase)
- G6pd (glucose-6-phosphate dehydrogenase)
- Pfkl (phosphofructokinase, liver type)
- Aldoa (aldolase, fructose-bisphosphate A)
- Fbp1 (fructose-bisphosphatase 1)
- Rpia (ribose 5-phosphate isomerase A)

Pathway: Glucose-6-phosphate Dehydrogenase Deficiency
Identifier: PW122063
